Set: disposition
Species: Homo sapiens
Database: Harmonizome dataset GeneRIF Biological Term Annotations
Set type: biological term
Association: gene-biological term associations from literature-supported statements describing functions of genes
Measurement: association by literature curation

Genes (42):
MBL2, SLC15A2, VTN, HSD11B1, CYP3A5, APP, MAPT, SLCO1B3, ORM1, SLCO1B1, FMO3, CYP2C9, SLC16A6, ABCG2, CYP3A4, ABCB1, F9, CYP2C8, SFTPD, YARS1, SLC47A1, UGT2B7, SLC22A2, SLC22A5, FMO1,
UGT1A1, CYP2B6, SLC22A1, ATP1A1, SLCO1C1, SLC47A2, CYP2A6, COMMD1, SLC17A3, POU5F1, AIMP1, ABCC2, UGT1A6, CYP2D6, SLCO1A2, CYP2C19, SLC22A8
